congenital bile acid synthesis defect 1
Rattus norvegicus, Rat Genome Database disease ontology annotations

A congenital bile acid synthesis defect characterized by progressive cholestatic liver disease, giant cell hepatitis, malabsorption of fat and fat-soluble vitamins, increased serum bilirubin and decreased serum cholesterol that has material basis in homozygous or compound heterozygous mutation in the HSD3B7 gene on chromosome 16p.

Identifier: DOID:0111071
Synonyms: 3-beta-hydroxy-delta-5-C27-steroid oxidoreductase deficiency; CBAS1; Congenital Bile Acid Synthesis Defect Type 1 (CBAS1); deficiency of 3-beta-hydroxy-delta-5-C27-steroid oxidoreductase; HSD3B7-RELATED CONDITION
Parent terms: is a congenital bile acid synthesis defect
Evidence codes: ISO sequence orthology

Genes annotated directly (1):
- Hsd3b7 (hydroxy-delta-5-steroid dehydrogenase, 3 beta- and steroid delta-isomerase 7): ISO from CTD; ISO from OMIM; ISO from ClinVar PMID:12679481
